Organism: Homo sapiens
Source: miRecords validated targets

Validated targets (2):
- ITGA5 (integrin subunit alpha 5): PMID 19460962
- BMPRII: PMID 19390056

microRNA: hsa-miR-92a
